Organism: Xenopus tropicalis
Source: Gene Ontology annotations
Aspect: molecular function
Evidence codes: IEA electronic annotation

Genes annotated directly (1):
- hsd17b10: enables, IEA

GO term: 3-hydroxy-2-methylbutyryl-CoA dehydrogenase activity
Catalysis of the reaction: NAD+ + 2-methyl-3-hydroxybutyryl-CoA = NADH + H+ + 2-methylaceto-acetyl-CoA.
Identifier: GO:0047015
Parent terms: is a oxidoreductase activity, acting on the CH-OH group of donors, NAD or NADP as acceptor
